Transcription factor: YY1 (YY1 transcription factor) (part 3 of 9)
Species: Homo sapiens
Database: UniBind robust binding sites
Method: ChIP-seq peaks with a well-placed motif match, within 1000 bases of a transcription start site; from most of the collection's experiments

Genes with a site, most supported first, continued:
ENSG00000262660, MRPL12, ANAPC11, ALYREF, SIRT7, THOC1, ENSG00000263884, MTCL1, AFG3L2, CEP76, CABLES1, IMPACT, KCTD1, DSG2, GALNT1, ELP2, SLC39A6, ENSG00000288917, ACAA2, ENSG00000267322, SCARNA17, ENSG00000252139, NEDD4L, KDSR, KDSR-DT,
MADCAM1, MIDN, IZUMO4, SIRT6, ANKRD24, DUS3L, INSR, ENSG00000167807, FDX2, PDE4A, ENSG00000267082, MAST1, RTBDN, TPM4, AP1M1, AC020911.3, COLGALT1, SSBP4, ENSG00000267383, POP4, CEBPG, GPI, FXYD5, KMT2B, CAPNS1,
ZNF790-AS1, AC005625.1, LTBP4, EGLN2, ENSG00000269800, XRCC1, PINLYP, L34079.3, AC092306.1, MIR330, FOXA3, PPP5C, ENSG00000278999, PPFIA3, ENSG00000268889, LENG8, LENG8-AS1, TMEM238, ISOC2, ZNF460, ZNF460-AS1, ZNF544, ENSG00000283515, RPS5, MIR4754,
ZNF584, ENSG00000232098, ZNF324B, YWHAQ, TTC32, ENSG00000271991, RHOB, ENSG00000290108, HS1BP3, LDAH, DNMT3A, PPM1G, CYP1B1-AS1, ZFP36L2, LOC100506235, CHAC2, ENSG00000233723, PUS10, PEX13, OTX1, SPRED2, LOC105369167, PPP3R1, PPP3R1-AS1, AAK1,
SFXN5, CCT7, ALMS1, ENSG00000285068, DUSP11, MOB1A, DOK1, SEMA4F, TCF7L1-IT1, EIF2AK3, EIF2AK3-DT, MRPS5, NCAPH, SAP130, ARL5A, COBLL1, AC019197.1, LINC01124, GAD1, ENSG00000289296, AGPS, AGPS-DT, CHROMR, NCKAP1, CASP8,
NBEAL1, FASTKD2, MDH1B, MIR7845, CCNYL1, IDH1, IDH1-AS1, USP37, CNOT9, CFAP65, MRPL44, AGAP1, COPS9, CDC25B, PCNA, KIF16B, BFSP1, SMIM26, ENSG00000284776, ID1, ENSG00000289875, E2F1, TGIF2, DNTTIP1, WFDC3,
ENSG00000289848, PTPN1, SALL4, ENSG00000290523, SOD1, ENSG00000234509, SYNJ1, PAXBP1-AS1, IFNGR2, ENSG00000289939, ZBTB21, ZNF295-AS1, WDR4, PKNOX1, HSF2BP, RRP1B, LSS, SLC25A1, LINC01637, DUSP18, RTCB, H1-0, ENSG00000291015, TPTEP2-CSNK1E, TCF20,
SERHL2, SIRAL2, ENSG00000197182, MAPK8IP2, LOC105376944, RPUSD3, VGLL4, BTD, ANKRD28, CMC1, MYD88, SETD2, IMPDH2, AC137630.3, RHOA, ENSG00000290318, BSN, BSN-DT, MST1R, AC105935.1, MAPKAPK3, PARP3, RRP9, ENSG00000272762, TKT,
SELENOK, ENSG00000289063, ARHGEF3, ENSG00000244513, CHMP2B, PROS1, GSK3B, ENSG00000242531, MCM2, ENSG00000206417, TMCC1, TMCC1-DT, TOPBP1, ENSG00000291042, MRAS, SSR3, ZBBX, GOLIM4, ACTL6A, PSMD2, ETV5, SST, AC069213.1, PAK2, RUBCN,
FYTTD1, HTT, HTT-AS, FAM86EP, ENSG00000253917, SRD5A3-AS1, TMEM165, AASDH, ENSG00000269921, ENSG00000251284, C4orf36, AFF1, NUDT9, HERC6, HERC5, FAM13A, PDLIM5, NFKB1, CXXC4-AS1, PPA2, PDE5A, EXOSC9, BBS12, ENSG00000224786, MAML3,
FNIP2, MSMO1, CPE, SPCS3, SPCS3-AS1, ENSG00000289149, SORBS2, PLEKHG4B, DAP-DT, ENSG00000286656, ENSG00000289206, SETD9, AC008937.1, SMIM15, ENSG00000251279, DIMT1, IPO11, NLN, SGTB, HOMER1, NR2F1-AS1, GIN1, PPIP5K2, STARD4, MCC,
EGR1, PCDHGA10, SH3RF2, GRXCR2, MAT2B, RNA5SP200, TSPAN17, RMND5B, HNRNPAB, ENSG00000289390, ZNF354B, ENSG00000233937, AC008443.3, AL138831.2, ENSG00000288904, ENSG00000261071, NOL7, ENSG00000283064, ENSG00000290055, ZNF184, H3C10, H4C11, ENSG00000224157, ZBTB12, TAPBP,
ANKS1A, PIM1, PEX6, GTPBP2, ELOVL5, GCLC, SDHAF4, SMAP1, IRAK1BP1, BCKDHB, TENT5A, UBE3D, SNX14, WASF1, CDC40, CEP85L, NCOA7, TBPL1, HECA, ULBP1, ULBP3, MPC1, ENSG00000261420, WDR27, C6orf120,
ENSG00000285733, CHLSN, MAD1L1, CRPPA, BZW2, SP4, ENSG00000290069, NUP42, CYCS, HOXA10, HOXA10-HOXA9, ENSG00000196295, AVL9, RP9P, ELMO1, H2AZ2, PURB, AC004854.2, SNHG15, ENSG00000218586, GUSBP12, VKORC1L1, LOC100996437, TMEM248, POM121,
AC211476.2, TBL2, CACNA2D1, AC007566.1, ZKSCAN1, MCM7, AP4M1, GNB2, SH2B2, PRKRIP1, ORC5, SYPL1, PRKAR2B, HBP1, DUS4L, COG5, DUS4L-BCAP29, DLD, LSM8, IMPDH1, WDR91, ZC3HAV1L, ZC3HAV1, PARP12, EZH2,
AC073314.1, ATP6V0E2, ATP6V0E2-AS1, RHEB, MNX1, ENSG00000243479, RHOBTB2, ELP3, DUSP4, ERLIN2, LOC102723701, AC087623.2, AP3M2, NSMAF, ADHFE1, ENSG00000285791, AC009879.4, FABP5, ENSG00000254027, OSGIN2, YWHAZ, ENSG00000289653, SYBU, AC016405.2, NTAQ1,
MTSS1, TRIB1, ENSG00000253438, PVT1, EFR3A, NAPRT, ENSG00000279605, EEF1D, TIGD5, MAPK15, ZNF517, ZNF16, GLDC, MAHAC, TTC39B, KLHL9, B4GALT1, B4GALT1-AS1, ZFAND5, ENSG00000288865, CARNMT1, PCSK5, RFK, PSAT1, UBQLN1,
UBQLN1-AS1, QNG1, CTSL, CDC14B, TRIM14, NIPSNAP3A, PTBP3, INIP, FKBP15, SLC31A1, POLE3, C9orf43, ATP6V1G1, B3GALT9, FBXW2, GSN, WDR38, HSPA5, HSPA5-DT, TOR2A, PIP5KL1, ENSG00000223478, IER5L, NTMT1, FUBP3,
LAMC3, CAMSAP1, ENSG00000238058, ENSG00000148362, NPDC1, SAPCD2, NELFB, BX255925.4, EHMT1, ARRDC1-AS1, AP1S2, ENSG00000289237, ENSG00000226048, WDR45, ZXDB, LAS1L, SH3BGRL, HMGN5, BEX5, BEX3, DANT2, UTP14A, IGSF1, LOC124905218, ENSG00000291054,
MTM1, VAMP7, ATAD3B, PRKCZ-AS1, PEX10, ENSG00000237436, DHRS3, ENSG00000288927, DDI2, CLCNKB, RNU1-1, AL137802.2, RNU1-2, TEX46, ENSG00000289014, CEP85, GPN2, TRNAU1AP, AL009181.1, MIR4420, SPOCD1, NHSL3, AK2, SMIM12, ZMYM6,
ENSG00000271741, ZC3H12A, LITATS1, CDCA8, MTF1, SF3A3, LOC107984948, RNU5F-1, RNU5E-6P, RAD54L, MKNK1, TRABD2B, ENSG00000290102, CPT2, MAGOH, MAGOH-DT, SSBP3, OMA1, AL035411.3, AK4, LRRC40, CTH, USP33, SAMD13, DDAH1,
CCN1, RPAP2, GLMN, CFAP276, NRAS, SIKE1, SLC22A15, ATP1A1-AS1, CD58, TXNIP, ENSG00000287978, H2AC20, TARS2, SETDB1, PRUNE1, THEM4, SNAPIN, MIR4258, ADAM15, TRIM46, KRTCAP2, GON4L, MIR9-1HG, MIR9-1, MEF2D,
ENSG00000289593, UAP1, FAM78B, ATP1B1, KIFAP3, METTL13, PRDX6, KIAA0040, TSEN15, ENSG00000273004, RGS2, ASPM, TMEM183A, MDM4, TMCC2, ENSG00000288738, ANGEL2, RPS6KC1, RAB3GAP2, CAPN2, PYCR2, ENSG00000255835, LINC01703, GUK1, H2AC25,
H2BC26, URB2, TAF5L, GALNT2, PCNX2, ENSG00000251508, LINC01132, ENSG00000258082, NID1, CEP170, ADSS2, CATSPERE, AHCTF1, IDI1, LOC105376380, SEC61A2, MCM10, RPP38, RPP38-DT, VIM, MIR1915, MIR1915HG, DNAJC1, PIP4K2A, PDSS1,
SELENOOLP, ENSG00000279212, ENSG00000254635, AL392046.1, MIR4683, ENSG00000287528, FZD8, HNRNPF, TFAM, BICC1, SLC16A9, LOC107984236, SAR1A, UNC5B, SLC29A3, MICU1, DNAJC9, DNAJC9-AS1, CHCHD1, ENSG00000288823, ENSG00000226659, CCSER2, WAPL, WAPL-DT, CPEB3,
MARCHF5, SLC35G1, ALDH18A1, ENSG00000225850, MARVELD1, HPS1, HPS1-AS1, ENSG00000289758, SCD, SEMA4G, ENSG00000288844, HPS6, STN1, SHTN1, AC023283.1, LHPP, FUOM, CYP2E1, RASSF7, CD151, NAP1L4, AMPD3, PLEKHA7, ENSG00000290957, KCNJ11,
SAAL1, ENSG00000255254, ENSG00000270607, NAT10, ABTB2, TRIM44, MDK, CLP1, PATL1, TMEM258, FEN1, MIR611, NXF1, AP005273.2, NRXN2, CDC42BPG, SAC3D1, TM7SF2, AP003068.1, SYVN1, LTBP3, SIPA1, FOSL1, ZDHHC24, ACTN3,
CDK2AP2, ENSG00000289343, NUMA1, LRRC51, LRTOMT, ARHGEF17-AS1, UCP2, AP003717.4, PGM2L1, AP001372.1, AP001085.1, MIR548AL, AP001922.6, TSKU, TSKU-AS1, EED, ENSG00000288809, YAP1, DYNC2H1, SLC35F2, LINC02762, TTC12, TTC12-DT, ZW10, TMEM25,
CENATAC, ENSG00000255121, H2AX, SC5D, MIR100HG, JHY, CCDC15, CCDC15-DT, CHEK1, ENSG00000288907, PUS3, ST3GAL4, JAM3, NCAPD3, VPS26B, AC005343.1, PTMS, PTPN6, LINC00612, A2M-AS1, ENSG00000256720, ENSG00000256155, HTR7P1, FAM234B, RECQL,
GOLT1B, ST8SIA1, TM7SF3, CAPRIN2, CPNE8, ENSG00000257718, SLC2A13, HDAC7, SENP1, ASB8, CACNB3, FMNL3, TNS2, TNS2-AS1, MYG1, MYG1-AS1, MAP3K12, HOXC10, ENSG00000251151, ENSG00000273049, HOXC4, ENSG00000273046, HOXC5, MIR615, NCKAP1L,
CTDSP2, RXYLT1, ENSG00000255866, LINC02420, RAB3IP, GLIPR1L2, DUSP6, AC024909.1, SOCS2-AS1, ACTR6, DEPDC4, APPL2, AC078874.1, ENSG00000258072, CUX2, MAPKAPK5, MAPKAPK5-AS1, ENSG00000292259, DRC10, TPCN1, PLBD2, TBX3, LINC00173, FBXW8, VSIG10,
TAOK3, PRKAB1, PRKAB1-AS1, TRIAP1, GATC, ACADS, ANAPC5, RHOF, CLIP1, VPS37B, ARL6IP4, MPHOSPH9, MTRFR, KMT5A, RILPL1, AACS, SLC15A4, NOC4L, DDX51, SKA3, MRPL57, ENSG00000234685, ENSG00000262619, USP12, ENSG00000230641,
ENSG00000186184, ENSG00000289302, HSPH1, CDADC1, ENSG00000288743, KPNA3, AL136301.1, DIS3, PIBF1, CLN5, ENSG00000283208, TGDS, ENSG00000260992, TEX30, NALF1, CARS2, ING1, ARHGEF7, PCID2, CHAMP1, ARHGEF40, PCK2, EMC9, HECTD1, ENSG00000258474,
ENSG00000151327, NFKBIA, MIPOL1, DORIP1, ENSG00000258633, PRPF39, PRPF39-DT, RPL36AL, MGAT2, KLHDC1, NIN, AL133485.3, FERMT2, AL352979.4, SAMD4A, GCH1, DHRS7, PPM1A, AL049874.3, SIX4, SGPP1, AL161756.1, FUT8, ENSG00000276116, MAP3K9-DT,
SIPA1L1, ABCD4, YLPM1, ACYP1, TTLL5, ERG28, AC007686.3, IRF2BPL, TSHR, FOXN3, FOXN3-AS1, IFI27L1, AK7, WARS1, WDR25, ANKRD9, RCOR1, TNFAIP2, ENSG00000259717, BAG5, COA8, ENSG00000256500, PPP1R13B, PPP1R13B-DT, CEP170B,
NUDT14, ENSG00000257622, BRF1, TEX22, NIPA2, EMC4, VPS18, ENSG00000251161, EXD1, CHP1, TTBK2, SERF2, SLC27A2, LYSMD2, GNB5, ENSG00000259577, MYO5C, NEDD4, ANXA2, RORA, USP3-AS1, PPIB, MTFMT, LRRC49, THSD4,
CT62, CELF6, ENSG00000273025, AC105137.2, SNX33, RCN2, LINGO1, TMED3, WHAMM, ZSCAN2, MAN2A2, RCCD1, MEF2A, SPATA41, LUC7L, MRPL28, CAPN15, ENSG00000277142, RAB40C, ENSG00000279441, WDR24, Z92544.2, NTHL1, TSC2, SNORD60,
ENSG00000281010, TRAF7, SNHG19, MLST8, TEDC2, ENSG00000260874, TRAP1, UBALD1, DNAAF8, ANKS3, EEF2KMT, DEXI, ERCC4, MARF1, MIR484, ARL6IP1, ENSG00000260342, THUMPD1, ERI2, NDUFAB1, LOC112694756, SEPHS2, ZNF785, AC093249.2, ZNF689,
ENSG00000289491, ENSG00000280160, RUSF1, RUSF1-DT, RPGRIP1L, FTO, IRX3, NUP93, NUP93-DT, ENSG00000260148, CPNE2, CFAP20, ENSG00000260927, E2F4, HSD11B2, AC009061.1, RIPOR1, AC027682.6, HAS3, ZNF19, DHX38, TXNL4B, ZFHX3, PSMD7, PSMD7-DT,
WDR59, ENSG00000291051, TMEM231, SLC38A8, AC025280.2, FBXO31, ZCCHC14, ZCCHC14-DT, MVD, SNAI3-AS1, RNF166, CTU2, PIEZO1, APRT, ANKRD11, MC1R, TUBB3, AC092143.2, SLC43A2, HIC1, CLUH, AC005696.1, ENSG00000215067, RNASEK, MIR497,
MIR195, SLC2A4, EIF5A, SENP3, CFAP52, STX8, PIGL, SNHG29, ENSG00000277108, PLD6, ALKBH5, USP22, TMEM97, SUPT6H, SDF2, PROCA1, NUFIP2, AC005562.1, ENSG00000264538, PEX12, ZNHIT3, DHRS11, JUP, ACLY, NAGLU,
ENSG00000266929, VPS25, HROB, ATXN7L3, MAPT, ENSG00000262879, KPNB1, UBE2Z, ENSG00000248278, NME2, ENSG00000263125, AKAP1-DT, CUEDC1, MKS1, LPO, LOC105371841, MTMR4, ENSG00000289147, LOC100996660, AC025048.7, CYB561, DCAF7, ENSG00000288894, SNORD104, SNHG25,
SNORA50C, ENSG00000281311, AXIN2, PRKCA, ENSG00000227036, RAB37, FBF1, RNF157-AS1, FOXJ1, RNF157, SNORD1C, SEPTIN9-DT, BIRC5, ENSG00000267737, BAIAP2, BAIAP2-DT, BAHCC1, MCRIP1, PCYT2, DCXR, DCXR-DT, MIR4525, MYL12B, ENSG00000177337, ENSG00000262001,
LINC00667, ENSG00000264575, AP001496.2, ENSG00000267165, TUBB6, CEP192, ENSG00000266969, MIB1, CABYR, AC021549.1, RNF138, ENSG00000265008, ZSCAN30, ZNF271P, AC011815.1, ARK2N, HDHD2, DYM, ME2, TSHZ1, POLRMT, KISS1R, ENSG00000288704, MBD3, UQCR11,
ENSG00000267059, KLF16, AC012615.1, MOB3A, PLEKHJ1, MIR6789, TIMM13, ZNF57, ZFR2, MPND, DPP9, KDM4B, ALKBH7, KHSRP, TRIP10, ZNF317, ZNF699, EIF3G, ICAM5, LDLR, RAB3D, SWSAP1, AC024575.1, ENSG00000214189, ENSG00000290812,
RNASEH2A, DAND5, HACL2, ENSG00000279198, SIN3B, NR2F6, ABHD8, GTPBP3, ENSG00000273654, PIK3R2, ENSG00000268173, SUGP2, ARMC6, ENSG00000213999, ENSG00000064489, RFXANK, BORCS8, ZNF14, ZNF90, NUDT19, ENSG00000267475, LSR, TMEM147, TMEM147-AS1, ALKBH6,
ENSG00000248101, LOC101927572, ENSG00000279504, ZNF527, ZNF573, ENSG00000267422, MAP4K1, EIF3K, ZFP36, AKT2, SHKBP1, POU2F2, ENSG00000254887, MIR4323, DEDD2, CIC, ENSG00000283525, ENSG00000267173, ZNF285, IRF2BP1, TMEM160, BICRA, BICRA-AS2, SYNGR4, IZUMO1,
LOC105372432, NUCB1, GYS1, RUVBL2, AP2A1, KCNC3, KLK13, CTU1, ZNF808, ZNF160, LENG1, LENG9, LILRB1, TNNI3, AC010327.7, ZNF304, AC005261.2, ZNF749, ZIK1, ZNF134, ZNF417, ENSG00000269476, LOC124904784, ZNF324, CHMP2A,
RPS7, LOC124907726, COLEC11, ID2-AS1, ID2, HPCAL1, AC012456.2, LAPTM4A, ENSG00000223734, SDC1, AGBL5, OST4, STRN, ENSG00000232202, LINC01126, CALM2, CCDC88A, SERTAD2, SLC1A4, MEIS1, PNO1, DNAAF10, ENSG00000203395, EMX1, RAB11FIP5,
AC010913.1, DGUOK, BOLA3, BOLA3-DT, MTHFD2, AC073263.2, AC022210.2, FAHD2A, TMEM127, CIAO1, ANKRD39, COX5B, REV1, CNOT11, CREG2, SLC35F5, AC104653.2, EPB41L5, ERCC3, AC068282.1, MAP3K2, MAP3K2-DT, UGGT1, ENSG00000289982, PTPN18,
PLEKHB2, ARHGAP15, RBM43, NR4A2, FIGN, TTC21B, CERS6, BBS5, ENSG00000251569, AC007405.2, CHRNA1, IFT70B, IFT70A, PRKRA, PJVK, UBE2E3, GULP1, STAT1, ALS2, AC064836.3, ICA1L, CTDSP1, AC021016.3, TUBA4A, TUBA4B,
FARSB, AP1S3, SP140L, CAB39, ITM2C, ASB1, AC016999.1, ANKMY1, DUSP28, RBCK1, FAM110A, ATRN, LINC01730, PRNP, PYGB, NANP, ZNF337-AS1, HM13-AS1, NECAB3, AL121906.1, RALY, RALY-AS1, MYH7B, GSS, ROMO1,
NFS1, TGIF2-RAB5IF, MROH8, SNORA71E, PLCG1, PLCG1-AS1, IFT52, Z98752.4, TNNC2, SNX21, ENSG00000289895, VAPB, ADRM1, CABLES2, MIR124-3, OPRL1, LKAAEAR1, NRIP1, JAM2, DONSON, ITSN1, CRYZL1, GET1, AGPAT3, SUMO3,
SSR4P1, MRPL40, ENSG00000285314, PPIL2, ZDHHC8BP, CABIN1, LRRC75B, LHFPL7, KIAA1671, ENSG00000226912, LIMK2, PRR14L, FBXO7, LINC01399, SUN2, ENSG00000182057, BIK, ZBED4, BX539320.1, PRRT3-AS1, VHL, CHCHD4, TMEM43, CAPN7, AC090945.1,
DAZL, NR1D2, ZNF619, SACM1L, ENSG00000230530, LZTFL1, ENSG00000206549, ENSG00000226074, ENSG00000284672, NBEAL2, ENSG00000227398, KLHL18, MAP4, TCTA, AMIGO3, DCAF1, DUSP7, NEK4, SFMBT1, ENSG00000280417, PRKCD, DENND6A, DENND6A-DT, AC137936.1, SCAANT1,
PSMD6, MITF, ARL13B, NFKBIZ, IFT57, QTRT2, CCDC191, WDR5B, RUVBL1, H1-10, UBA5, ACAD11, HLTF, HLTF-AS1, P2RY1, TIPARP, AC092944.1, RSRC1, PPM1L, ENSG00000260572, PDCD10, TNIK, ENSG00000279673, ECT2, TBL1XR1,
ENSG00000237978, ATP11B, ENSG00000240063, DCUN1D1, YEATS2, EIF4G1, ENSG00000290021, OPA1, EEF1A1P23, ACAP2, PPP1R2, ENSG00000289219, DYNLT2B, TM4SF19-AS1, ENSG00000272741, ENSG00000248564, RNF4, ENSG00000249673, STX18, STX18-AS1, MSX1, ADGRA3, SMIM20, ENSG00000249216, SLC30A9,
ATP8A1, ENSG00000260519, SRD5A3, ENSG00000288695, AC009570.1, COX18, ANKRD17-DT, USO1, STBD1, ENSG00000289515, SCD5, LAMTOR3, SLC39A8, AF213884.3, CENPE, ENSG00000288913, USP53, ENSG00000178636, FGF2, NUDT6, SPRY1, ENSG00000251526, PLK4, SCLT1, C4orf33,
RAB33B-AS1, RAB33B, CLGN, IL15, SMARCA5, OTUD4, TRIM2, MND1, ENSG00000249819, C4orf46, ETFDH, ENSG00000198948, GALNT7, GALNT7-DT, HAND2-AS1, WWC2, WWC2-AS2, CASP3, PRIMPOL, SNX25, FRG1, FRG1-DT, SLC9A3-OT1, ENSG00000225138, CLPTM1L,
ENSG00000288549, MTMR12, RAI14, CARD6, FBXO4, TMEM267, AC114956.3, C5orf34, AC114956.1, SNX18, ELOVL7, SLC30A5, MARVELD2, MCCC2, ENSG00000285804, AGGF1, ENSG00000285000, ZBED3, ZBED3-AS1, PDE8B, SCAMP1, SCAMP1-AS1, POLR3G, MBLAC2, GGCTP1,
MACIR, FER, YTHDC2, TNFAIP8, CEP120, ZNF608, ALDH7A1, ENSG00000197536, ENSG00000283782, XTBD1, SEC24A, PITX1-AS1, ENSG00000254363, VTRNA1-2, PCDHGA2, RBM27, RBM27-POU4F3, MFAP3, FAM114A2, HAVCR2, MED7, THG1L, PANK3, FBXW11, ENSG00000288799,
UBTD2, SH3PXD2B, DUSP1, RPL26L1, RPL26L1-AS1, ENSG00000246334, PRR7, PDLIM7, B4GALT7, SQSTM1, ENSG00000250900, EXOC2, ENSG00000271727, GMDS, GMDS-DT, RIPK1, BPHL, CDYL, TFB2MP1, PPP1R3G, TXNDC5, TMEM14B, TMEM14B-DT, ENSG00000272162, HIVEP1,
ENSG00000237786, ALDH5A1, ENSG00000219682, H2AC7, H2BC7, ENSG00000282988, LOC105374988, AL021918.5, H1-5, ZSCAN26, ENSG00000276302, ENSG00000204709, GABBR1, HLA-A, ENSG00000227766, HCG27, AL662844.4, MICA, PSMB9, TAP1, ZBTB9, ENSG00000274259, DEF6, PPARD, MTCH1,
TFEB, PPP2R5D, PPP2R5D-DT, RRP36, GSTA4, BAG2, ENSG00000226803, OGFRL1, KCNQ5-AS1, ENSG00000290002, HMGN3-AS1, HMGN3, AL391840.3, MAP3K7, EPHA7, ENSG00000289081, CCNC, ASCC3, PREP, ENSG00000286084, BEND3, SEC63, SESN1, SMPD2, PPIL6,
MCM9, AL137009.1, TRMT11, PTPRK, ENSG00000289190, CITED2, ENSG00000234147, PHACTR2, ENSG00000276680, SF3B5, RAET1K, TMEM181, SOD2, ACAT2, SOD2-OT1, RPS6KA2, LINC01558, PHF10, AL354892.1, PDCD2, NUDT1, MRM2, ENSG00000286192, AC092171.4, AC004895.1,
TSPAN13, TOMM7, ENSG00000286703, MALSU1, CBX3, TAX1BP1, TAX1BP1-AS1, GARS1, RP9, STARD3NL, STK17A, TNS3, SEC61G, SEC61G-DT, AUTS2, STYXL1, MDH2, PHTF2, PCLO, FAM133B, ENSG00000184414, ENSG00000289886, MOSPD3, SLC12A9, SLC12A9-AS1,
TRIP6, MIR6875, FIS1, ENSG00000290830, PSMC2, CCDC136, AKR1B1, CREB3L2, TRIM24, ADCK2, TCAF1, RNY4, ZNF398, ZNF467, ABCF2, ABCF2-H2BK1, KMT2C, FABP5P3, EN2-DT, EN2, RNF32-DT, RNF32, ERICH1, CLN8, CLN8-AS1,
KBTBD11-OT1, PPP1R3B, ENSG00000255144, MICU3, ENSG00000289225, ASAH1, INTS10, SORBS3, UBXN8, WRN, PURG, ENSG00000254111, LETM2, AC027702.1, POLB, ATP6V1H, TMEM68, TGS1, BPNT2, RRS1, RRS1-DT, SGK3, CASC9, HNF4G, NBN,
OTUD6B, OTUD6B-AS1, STK3, ENSG00000253395, LINC02844, AP001330.1, LOC101927245, ENSG00000248050, ENSG00000225885, DSCC1, SNTB1, ENSG00000272502, DERL1, CYRIB, ZC3H3, RN7SKP175, AC067930.8, ZNF623, PLEC, MROH1, ENSG00000290885, SMARCA2, ERMP1, UHRF2, CNTLN,
PLIN2, RPS6, MLLT3, C9orf72, UBAP2, ENSG00000288949, RN7SKP114, GALT, ENSG00000258728, PIGO, PIGO-AS1, POLR1E, APBA1, AL162412.1, AGTPBP1, ISCA1, LINC02893, CKS2, NFIL3, BICD2, ENSG00000289031, PTCH1, ZNF367, AL133477.3, TGFBR1,
MSANTD3, TMEM38B, ELP1, ABITRAM, RC3H2, ZBTB6, DENND1A, MAPKAP1, SLC2A8, ST6GALNAC6, ST6GALNAC6-1, ENSG00000234771, GOLGA2, SWI5, ZDHHC12, ZER1, MIGA2, ASB6, C9orf78, USP20, ENSG00000289000, RNU6ATAC, LINC02907, TMEM250, EDF1,
FBXW5, C8G, SLC25A6, OFD1, TRAPPC2, TXLNG, PRDX4, PQBP1, TIMM17B, ENSG00000288053, WNK3, SPIN2B, AL022157.1, NALF2, FOXO4, PIN4, PGK1, RPS6KA6, GPRASP2, TCEAL4, PLS3, LONRF3, ENSG00000101883, NKAPP1, AIFM1,
AL139234.1, ENOX2, MAGEC1, TMEM185A, HMGB3, ABCD1, SAMD11, NOC2L, KLHL17, PUSL1, DVL1, VAMP3, ERRFI1, ENSG00000238290, LINC02606, KAZN, ENSG00000224321, LUZP1, E2F2, ELOA-AS1, STPG1, RPS6KA1, SFN, RCC1, ENSG00000289291,
ADGRB2, ENSG00000254553, ZBTB8B, ZSCAN20, DLGAP3, AGO3, LSM10, YRDC, C1orf122, AL354702.2, HEYL, BMP8B, LOC101929536, MYCL, ZMPSTE24, ENSG00000259943, ENSG00000204060, RIMKLA, PPIH, AL139289.3, ARTN, DPH2, TESK2, ENSG00000288208, PRDX1,
FOXD2, LOC101926907, ENSG00000290013, LEPROT, AL353771.1, NEGR1, AL513166.1, NEXN, PRKACB, SPATA1, GNG5, SSX2IP, SYDE2, LRRC8D, ENSG00000272931, CDC7, EVI5, DIPK1A, ENSG00000289544, FNBP1L, SLC44A3-AS1, ENSG00000235501, SLC30A7, PRMT6, GPSM2,
MYBPHL, PHTF1, HIPK1, HIPK1-AS1, PHGDH, RNVU1-19, AC253572.2, POLR3GL, ANKRD34A, HJV, BCL9, SV2A, VPS45, ENSG00000285184, PI4KB, AL391069.3, CREB3L4, PMVK, AL451085.1, THBS3-AS1, MIR92B, ENTREP3, CRABP2, ARHGEF11, F11R,
NOS1AP, ENSG00000259788, CREG1, MPZL1, SFT2D2, QSOX1, LHX4, ENSG00000230124, ZNF281, CSRP1, CSRP1-AS1, ELF3, ENSG00000234678, ATP2B4, NUAK2, ENSG00000237980, MTARC2, DEGS1, NVL, CNIH4, COQ8A, SNAP47, RNF187, AL732292.2, LYST,
ERO1B, EDARADD, ZNF669, GTPBP4, AL359878.1, RBM17, PFKFB3, LOC105376387, ACBD7, MINDY3, MSRB2, KIAA1217, ENKUR, LINC01516, RAB18, SVIL, ZNF37A, ENSG00000283930, CSGALNACT2, CSGALNACT2-DT, ZNF488, DKK1, PRKG1-AS1, JMJD1C-AS1, CTNNA3,
AL133551.1, KIFBP, TACR2, TYSND1, LRRC20, PCBD1, DDIT4, DDIT4-AS1, ZSWIM8, CAMK2G, ZNF503-AS2, ZCCHC24, SHLD2, GLUD1, FGFBP3-AS1, FGFBP3, BTAF1, TM9SF3, ENTPD7, AL133353.1, DNMBP, ENSG00000231188, SFXN3, FGF8, OGA,
KCNIP2-AS1, NFKB2, C10orf95-AS1, NT5C2, SFR1, ATRNL1, HSPA12A, MIR3663HG, MIR3663, RAB11FIP2, CASC2, CACUL1, BUB3, ENSG00000255533, PKP3, PTDSS2, GATD1, GATD1-DT, CHID1, AP2A2, LSP1, MRGPRG-AS1, PGAP2, RHOG, ENSG00000290651,
TRIM3, TAF10, DENND2B, AKIP1, WEE1, ENSG00000254554, RNF141, IRAG1-AS1, ENSG00000171714, FANCF, BBOX1-AS1, CCDC34, LGR4, KIF18A, LDLRAD3, C11orf96, CD82-AS1, ZNF408, ARHGAP1, ZDHHC5, VPS37C, SYT7, DAGLA, MIR1908, AHNAK,
AP001363.2, SNORA57, CSKMT, C11orf98, ZFTA, NAA40, LINC02724, RASGRP2, EHD1, BATF2, ENSG00000290061, MAP3K11, PCNX3, FIBP, AP001107.5, NPAS4, SPTBN2, TOP6BL, PITPNM1, UNC93B1, TESMIN, TPCN2, FGF19, LINC01537, P2RY6,
CLNS1A, INTS4, NARS2, SYTL2, PANX1, MRE11, ANKRD49, ENSG00000245552, DCUN1D5, ACAT1, AP002433.1, DIXDC1, ATP5MG, AP001267.1, ENSG00000285827, TTC36-AS1, SLC37A4, HMBS, USP2-AS1, LOC107984399, ARHGEF12, ROBO3, ENSG00000149557, TIRAP, CCDC77,
ADIPOR2, ENSG00000256417, ENO2, PEX5, AC018653.1, STYK1, LRP6, BORCS5, LOH12CR2, DUSP16, CREBL2, MIR613, DERA, CMAS, AC009511.2, LINC00941, DENND5B, PRICKLE1, ARID2, ENSG00000289229, SLC38A2-AS1, RAPGEF3, SLC48A1, VDR, AC121338.2,
TMEM106C, ENSG00000279840, TUBA1C, ENSG00000258101, DNAJC22, POU6F1, SMAGP, NR4A1, HOXC9, RAB5B, RNF41, NABP2, PAN2, STAT2, HSD17B6, ARHGAP9, MARS1, PIP4K2C, ENSG00000257953, XPOT, TBC1D30, LINC02454, RPSAP52, PTPRB, ATXN7L3B,
AC025257.1, E2F7, MIR618, LIN7A, GALNT4, ATP2B1, ATP2B1-AS1, ENSG00000257512, CEP83, CEP83-DT, NDUFA12, C12orf42, TTC41P, HSP90B1, MIR3652, SLC41A2, NUAK1, CKAP4, TMEM263, TMEM263-DT, AC078929.1, CRY1, ABTB3, CORO1C, BICDL1,
DYNLL1, ENSG00000279001, MIR7107, ORAI1, MLXIP, B3GNT4, DENR, HIP1R, PUS1, ENSG00000255992, EP400, PGAM5, ENSG00000279135, LATS2, LOC101928764, MIPEPP3, NUP58, AL590787.1, UBE2L5, B3GLCT, BRCA2, ZAR1L, RFC3, COG6, DNAJC15,
ENSG00000229928, CCDC122, LACC1, SLC25A30, ENSG00000251015, LCP1, GUCY1B2, NEK3, MIR548X2, KLF12, MYCBP2, LOC127898562, RNA5SP33, DZIP1, DNAJC3, UGGT2, RAP2A, AL442067.3, ZIC5, TMTC4, ENSG00000289594, EFNB2, LIG4, NAXD, NAXD-AS1,
PIP4P1, HOMEZ, DCAF11, IRF9, NFATC4, NOVA1, NOVA1-DT, HEATR5A, HEATR5A-DT, NPAS3, EGLN3, BAZ1A-AS1, PYGL, SOCS4, WDHD1, KTN1, KTN1-AS1, TMEM260, NAA30, ACTR10, PSMA3, SIX1, SPTB, LINC02324, PALS1,
ATP6V1D, EIF2S1, ARG2, RAD51B, ACTN1-DT, COX16, PSEN1, RIOX1, MIDEAS, LTBP2, AHSA1, VIPAS39, CEP128, EML5, TDP1, ITPK1, DDX24, CCDC85C, CYP46A1, ATP5MJ, CDCA4, PACS2, TUBGCP5, LINC03034, OTUD7A,
ZNF770, LOC105370764, DNAJC17, ZFYVE19, CHAC1, ELL3, WDR76, FRMD5, TRIM69, AC051619.7, MIR4713HG, RSL24D1, PRTG, ALDH1A2, MINDY2, MINDY2-DT, ENSG00000259498, USP3, ZNF609, RBPMS2, SLC24A1, INTS14, SMAD6, RPLP1, UACA,
THAP10, ARIH1, ENSG00000261423, NEIL1, LOC101929408, ETFA, SKIC8, AC090607.5, ANKRD34C, ANKRD34C-AS1, SNHG21, AC105339.6, HDGFL3, ENSG00000254779, LOC105370947, KLHL25, ENSG00000279708, TICRR, SEMA4B, HDDC3, ENSG00000258741, RGMA, ALDH1A3-AS1, CHSY1, MPG,
RPL23AP5, RAB11FIP3, UNKL, TELO2, IFT140, JPT2, NUBP2, SPSB3, ZNF598, NHERF2, ENSG00000289281, ZNF174, ZSCAN32, DNASE1, GLIS2, CDIP1, CARHSP1, HAPSTR1, ENSG00000260430, LYRM1, DCUN1D3, PDZD9, AC133552.5, IL21R, AC145285.3,
AC145285.6, SLC7A5P1, ENSG00000288632, KCTD13, FIMP1, BCKDK, PYCARD-AS1, PYCARD, AKTIP, DOK4, SLC38A7, CMTM3, PHAF1, ELMO3, FHOD1, NUTF2, DPEP2, SNTB2, NQO1, EXOSC6, AARS1, FCSK, ZNRF1, BCAR1, CMC2,
CENPN, ENSG00000286221, AC009148.1, MEAK7, ENSG00000260498, CYBA, CPNE7, VPS53, MYO1C, MYBBP1A, ARRB2, KIF1C, ZNF232-AS1, ALOX12P2, BACC1, PLSCR3, SHBG, FXR2, WRAP53, ENSG00000214999, SNORD118, AC104024.3, AC104024.4, RASD1, SREBF1,
FLII, AC124066.1, ENSG00000289453, UNC119, ABHD15, ENSG00000248121, ENSG00000290395, RAB11FIP4, C17orf75, RAD51D, LOC101927369, MIR4734, AC006449.6, CISD3, CWC25, MIR4727, LASP1, PLXDC1, CACNB1, ENSG00000265799, SNORD124, MIR6884, ENSG00000278954, ENSG00000267340, WHSC1L2P,
ATXN7L3-AS1, AC003102.1, EFTUD2, DNAAF19, ENSG00000267278, WNT3, CDC27, SP2, ENSG00000264920, HOXB4, HOXB3, HOXB7, ENSG00000251461, NGFR, SPOP, DLX4, PPP1R9B, ACSF2, MMD, DGKE, SCPEP1, AC015813.1, SEPTIN4-AS1, SEPTIN4, GDPD1,
RNFT1, RNFT1-DT, MRC2, TACO1, CD79B, TEX2, PITPNC1, SOX9-AS1, VCF1, MTNAP1, USH1G, OTOP2, GRB2, CASKIN2, TSEN54, ITGB4, H3-3B, UNC13D, TRIM47, MGAT5B, CBX2, AC100791.2, GAA, ENSG00000289913, NPLOC4,
TSPAN10, CENPX, LRRC45, SLC16A3, MIR6787, LINC01970, HEXD, OGFOD3, CYBC1, TBCD, TYMS, ENSG00000176912, ENSG00000263551, AP005328.1, MYL12-AS1, TWSG1, TWSG1-DT, NAPG, CHMP1B, IMPA2, SEH1L, RPL23AP77, TTC39C, TTC39C-AS1, SS18,
AQP4-AS1, B4GALT6, MAPRE2, ZNF24, SYT4, SMAD7, MYO5B, CFAP53, MRO, SMAD4, ENSG00000289868, ATP8B1, ZCCHC2, TIMM21, FBXO15, ZNF516, ZNF516-DT, SLC66A2, MIER2, C2CD4C, FSTL3, ARHGAP45, GPX4, DAZAP1, CSNK1G2,
SF3A2, THOP1, ENSG00000288906, GNA11, CELF5, ZBTB7A, AC011498.1, HDGFL2, ENSG00000284490, GTF2F1, ENSG00000214347, MIR6790, GPR108, MIR6791, ZNF358, MCOLN1, DNMT1, ICAM4-AS1, CDKN2D, DNM2, MIR638, KANK2, TMEM205, CCDC159, TNPO2,
JUNB, CALR, NFIX, ENSG00000267598, C19orf53, AC008686.1, ZSWIM4, PALM3, MISP3, ENSG00000141858, LOC124904642, CHERP, AC008764.6, MED26, ENSG00000141979, BST2, BISPR, ARRDC2, IFI30, JUND, MIR3188, ISYNA1, REX1BD, GATAD2A, GMIP,
LINC00662, CCNE1, IGFLR1, APLP1, SYNE4, ZNF790, ZNF570, ZNF569, ZNF607, ENSG00000267552, SIPA1L3, WDR87, YIF1B, SPRED3, ACTN4, DLL3, ERF, ENSG00000268643, TMEM145, ZNF428, ZNF225, ZNF233, TRAPPC6A, BLOC1S3, VASP,
EML2-AS1, CCDC8, PNMA8A, CALM3, ZNF541, AC011466.1, TMEM143, KDELR1, CYTH2, LOC105372430, SACK1E, HSD17B14, DHDH, PIH1D1, ALDH16A1, SNORD33, SNORD32A, PTOV1, POLD1, C19orf81, AC010325.2, ZNF331, TSEN34, AC010327.8, TNNT1,
AC010327.5, AC020922.4, KMT5C, ENSG00000279063, ZNF580, CCDC106, ZNF787, ZSCAN5A, ZNF583, ZNF543, ZNF587, ZNF256, ERVK3-1, SLC27A5, AC012313.9, MBOAT2, IAH1, LOC101929691, LPIN1, MFSD2B, CENPA, ZNF513, NRBP1, FNDC4, MRPL33,
LBH, SPAST, ENSG00000119812, CRIM1, CYP1B1, ENSG00000271443, SOS1, ENSG00000273269, RTN4, PRORSD1P, FANCL, AC007250.1, SANBR, AC012368.1, MXD1, TGFA, AC012366.1, TET3, RTKN, WBP1, LOXL3, TCF7L1, CHMP3, RNF103, UNC50,
COA5, TSGA10, TGFBRAP1, FHL2, SEPTIN10, SOWAHC, ENSG00000226856, RALB, MGAT5, ACVR2A, GPD2, ACVR1, PSMD14-DT, GRB14, SCN2A, GORASP2, DLX1, DLX2, DLX2-DT, ENSG00000280414, LNPK, ENSG00000237380, MTX2, OSBPL6, FKBP7,
PLEKHA3, ENSG00000236153, ZC3H15, ANKAR, OSGEPL1, OSGEPL1-AS1, ORMDL1, PMS1, AKAP19, HIBCH, INPP1, MFSD6, NAB1, AC006460.2, HSPD1, MARS2, SATB2, SPATS2L, BZW1, BZW1-AS1, BMPR2, RAPH1, ENSG00000227946, LANCL1, SNHG31,
PECR, TMEM169, ANKZF1, ATG9A, STK16, GLB1L, AC114803.1, SPEG, GMPPA, STK11IP, ARMC9, ATG16L1, LRRFIP1, UBE2F, UBE2F-SCLY, HES6, TWIST2, NDUFA10, BOK, LOC105373974, FKBP1A, ENSG00000274322, MIR6869, MRPS26, ENSG00000288577,
ESF1, NDUFAF5, DZANK1, POLR3F, RALGAPA2, XRN2, AL117332.1, LINC01431, KIF3B, ENSG00000287850, ACSS2, EPB41L1, CTNNBL1, OSER1, ADA, SYS1, SYS1-DBNDD2, KCNB1, PEDS1-UBE2V1, PEDS1, CEBPB, DPM1, MOCS3, ATP9A, ENSG00000259723,
AL139824.1, RTF2, RBM38, AL499627.1, MRGBP, NKAIN4, ARFGAP1, STMN3, RTEL1, PRPF6, TCEA2, BTG3-AS1, USP16, AF129075.2, CCT8, URB1, ENSG00000256073, CFAP298, CFAP298-TCP10L, ENSG00000249209, ATP5MFP1, ENSG00000289221, CLDN14-AS1, SIM2, HLCS-AS1,
UBE2G2, ENSG00000236519, ITGB2, MIR6815, SLC19A1, ENSG00000288885, DIP2A, ENSG00000289421, CLTCL1, ENSG00000287146, ARVCF, MED15, SMARCB1, CHEK2, SELENOM, DEPDC5, GGA1, NPTXR, CBX7, TEF, ARFGAP3, TTLL12, ENSG00000289044, GTSE1, GTSE1-DT,
LINC00898, EPIC1, HDAC10, SCO2, KLHDC7B-DT, SYCE3, OGG1, ENSG00000228242, COL6A4P1, HACL1, DPH3, OXNAD1, PLCL2, SGO1, ENSG00000231304, ENSG00000223791, TOP2B, NEK10, AC099535.2, EOMES, GLB1, TMPPE, PDCD6IP, PDCD6IP-DT, XYLB,
ULK4, SEC22C, ZBTB47, ENSG00000230084, TMEM158, AC099782.2, FYCO1, ENSG00000288717, PFKFB4, PRKAR2A, PRKAR2A-AS1, ARIH2, ARIH2OS, LOC124909376, MIR425, GMPPB, RBM6, SEMA3F, HYAL2, NPRL2, CYB561D2, ENSG00000272104, CACNA2D2, TEX264, LOC124906237
